# Goblet cell carcinoma

Organism: Homo sapiens
Source: Enrichr library Rare Diseases GeneRIF Gene Lists
Set type: genes associated with a disease
Resource: https://www.ncbi.nlm.nih.gov/gene/about-generif

Genes (55):
- MUC4 (mucin 4, cell surface associated)
- ATOH1 (atonal bHLH transcription factor 1)
- MUC5AC (mucin 5AC, oligomeric mucus/gel-forming)
- ATP2B1 (ATPase plasma membrane Ca2+ transporting 1)
- FBXW7 (F-box and WD repeat domain containing 7)
- CLDN3 (claudin 3)
- RAF1 (Raf-1 proto-oncogene, serine/threonine kinase)
- CDH1 (cadherin 1)
- HES1 (hes family bHLH transcription factor 1)
- IL33R (interleukin 33 receptor)
- ALK (ALK receptor tyrosine kinase)
- CDX2 (caudal type homeobox 2)
- RUNX1 (RUNX family transcription factor 1)
- RETNLB (resistin like beta)
- YBX3 (Y-box binding protein 3)
- NOTCH1 (notch receptor 1)
- PTGS2 (prostaglandin-endoperoxide synthase 2)
- IL33 (interleukin 33)
- MUC6 (mucin 6, oligomeric mucus/gel-forming (gene/pseudogene))
- SBNO1 (strawberry notch homolog 1)
- CTAG1B (cancer/testis antigen 1B)
- MIR205 (microRNA 205)
- HRAS (HRas proto-oncogene, GTPase)
- EGFR (epidermal growth factor receptor)
- KRT19 (keratin 19)
- BRAF (B-Raf proto-oncogene, serine/threonine kinase)
- CLCA1 (chloride channel accessory 1)
- SPDEF (SAM pointed domain containing ETS transcription factor)
- MUC1 (mucin 1, cell surface associated)
- KRT20 (keratin 20)
- CLEC3B (C-type lectin domain family 3 member B)
- GDF15 (growth differentiation factor 15)
- EWSR1 (EWS RNA binding protein 1)
- MIR373 (microRNA 373)
- TFF1 (trefoil factor 1)
- ZBTB33 (zinc finger and BTB domain containing 33)
- JAG1 (jagged canonical Notch ligand 1)
- MAML2 (mastermind like transcriptional coactivator 2)
- APC (APC regulator of Wnt signaling pathway)
- TP53 (tumor protein p53)
- TFF3 (trefoil factor 3)
- MUC2 (mucin 2, oligomeric mucus/gel-forming)
- MME (membrane metalloendopeptidase)
- PTGER4 (prostaglandin E receptor 4)
- C1QA (complement C1q A chain)
- KRAS (KRas proto-oncogene, GTPase)
- MUC5B (mucin 5B, oligomeric mucus/gel-forming)
- ATP2B4 (ATPase plasma membrane Ca2+ transporting 4)
- PPARG (peroxisome proliferator activated receptor gamma)
- AQP3 (aquaporin 3 (Gill blood group))
- CD99 (CD99 molecule (Xg blood group))
- ASCL2 (achaete-scute family bHLH transcription factor 2)
- SYMPK (symplekin scaffold protein)
- PTGER2 (prostaglandin E receptor 2)
- DEFA5 (defensin alpha 5)
